Organism: Mus musculus
Source: Alliance of Genome Resources disease annotations
Evidence codes: IEA electronic annotation

Associated genes (34):
- Prl (prolactin): marker via orthology, IEA based on PRL (Hsa)
- Creb1 (cAMP responsive element binding protein 1): implicated via orthology, IEA based on Creb1 (Rno)
- Npy1r (neuropeptide Y receptor Y1): implicated via orthology, IEA based on NPY1R (Hsa)
- Chrna6 (cholinergic receptor, nicotinic, alpha polypeptide 6): implicated via orthology, IEA based on CHRNA6 (Hsa)
- Htr2a (5-hydroxytryptamine (serotonin) receptor 2A): implicated via orthology, IEA based on Htr2a (Rno)
- Gria1 (glutamate receptor, ionotropic, AMPA1 (alpha 1)): marker via orthology, IEA based on Gria1 (Rno)
- Trpv1 (transient receptor potential cation channel, subfamily V, member 1): implicated via orthology, IEA based on Trpv1 (Rno)
- Chrnb4 (cholinergic receptor, nicotinic, beta polypeptide 4): implicated via orthology, IEA based on CHRNB4 (Hsa)
- Homer2 (homer scaffolding protein 2): marker via orthology, IEA based on Homer2 (Rno)
- Cartpt (CART prepropeptide): marker via orthology, IEA based on CARTPT (Hsa)
- Htr2c (5-hydroxytryptamine (serotonin) receptor 2C): implicated via orthology, IEA based on Htr2c (Rno)
- Nr3c1 (nuclear receptor subfamily 3, group C, member 1): implicated via orthology, IEA based on Nr3c1 (Rno) | marker via orthology, IEA based on NR3C1 (Hsa)
- Ccl5 (C-C motif chemokine ligand 5): marker via orthology, IEA based on CCL5 (Hsa)
- Htr1a (5-hydroxytryptamine (serotonin) receptor 1A): marker via orthology, IEA based on Htr1a (Rno)
- Tph1 (tryptophan hydroxylase 1): implicated via orthology, IEA based on tph-1 (Cel)
- Fosb (Fos B proto-oncogene, AP-1 transcription factor subunit): marker via orthology, IEA based on Fosb (Rno)
- Pdyn (prodynorphin): marker via orthology, IEA based on Pdyn (Rno)
- Crhbp (corticotropin releasing hormone binding protein): implicated via orthology, IEA based on CRHBP (Hsa)
- Mapk1 (mitogen-activated protein kinase 1): implicated via orthology, IEA based on Mapk1 (Rno)
- Mb (myoglobin): marker via orthology, IEA based on MB (Hsa)
- Mapk3 (mitogen-activated protein kinase 3): implicated via orthology, IEA based on Mapk3 (Rno)
- Tph2 (tryptophan hydroxylase 2): implicated via orthology, IEA based on tph-1 (Cel)
- Fgf2 (fibroblast growth factor 2): marker via orthology, IEA based on Fgf2 (Rno)
- Cnr2 (cannabinoid receptor 2): implicated via orthology, IEA based on Cnr2 (Rno)
- Cd40lg (CD40 ligand): marker via orthology, IEA based on CD40LG (Hsa)
- Oprl1 (opioid receptor-like 1): implicated via orthology, IEA based on Oprl1 (Rno)
- Pnoc (prepronociceptin): implicated via orthology, IEA based on Pnoc (Rno)
- Chrna5 (cholinergic receptor, nicotinic, alpha polypeptide 5): implicated via orthology, IEA based on CHRNA5 (Hsa)
- Th (tyrosine hydroxylase): implicated via orthology, IEA based on cat-2 (Cel)
- Ddc (dopa decarboxylase): implicated via orthology, IEA based on bas-1 (Cel)
- Slc6a4 (solute carrier family 6 (neurotransmitter transporter, serotonin), member 4): implicated via orthology, IEA based on mod-5 (Cel)
- Slc18a2 (solute carrier family 18 (vesicular monoamine), member 2): implicated via orthology, IEA based on cat-1 (Cel)
- Slc18a1 (solute carrier family 18 (vesicular monoamine), member 1): implicated via orthology, IEA based on cat-1 (Cel)
- Fkbp5 (FK506 binding protein 5): marker via orthology, IEA based on Fkbp5 (Rno)

Disease: cocaine abuse
A substance abuse that involves the recurring use of cocaine despite negative consequences.
Identifier: DOID:809
Synonyms: cocaine use disorder
Parent terms: is a substance abuse; is a Cocaine-Related Disorders
